# catalytic activity

Organism: Sus scrofa
Source: Gene Ontology annotations
Aspect: molecular function
Further genes annotated only to more specific terms: 5223
Evidence codes: IEA electronic annotation; ISS sequence or structural similarity

Catalysis of a biochemical reaction at physiological temperatures. In biologically catalyzed reactions, the reactants are known as substrates, and the catalysts are naturally occurring macromolecular substances known as enzymes. Enzymes possess specific binding sites for substrates, and are usually composed wholly or largely of protein, but RNA that has catalytic activity (ribozyme) is often also regarded as enzymatic.

Genes annotated directly (1):
- CAPN3 (calpain 3): enables, ISS

Genes annotated directly: enables, IEA (252):
UPP1, GLA, PDE12, CKMT1A, GOT2, PAM, A0A8W4FLX7, SUGCT, NCEH1, FNTB, ALDH18A1, NMNAT2, ELP3, HADHA, LDHB, GATB, QTGAL, SPO11, A0A5G2QNM1, LDHC, ODC1, A0A5G2QVR3, COASY, BCAT2, UPP2,
OPLAH, A0A4X1UN71, TAT, AZIN2, ASL, DBH, CNOT6, MOXD1, PFKFB2, HMGCLL1, A0A8W4FDG2, EPHX2, A0A8W4FN76, ANGEL2, RSAD1, PGAM2, DNASE1L3, A0A5G2RKG6, A0A5G2RD02, PLD1, RNGTT, FAHD1, LOC100520618, UEVLD, MTHFD2,
A0A8W4F8J6, HACL1, GMPR2, A0A5G2QYA5, EPHX1, MTARC1, PHYH, GOT1, DNASE1L2, A0A5G2R6Z9, NMNAT1, SMPD2, GSTZ1, PGAM1, BPGM, EPHX3, MDH2, SMPD3, ECHS1, PFKFB3, RTCA, A0A5G2QAV7, LDHD, FH, GNPAT,
AGPS, ECI1, A0A5G2RN55, PNP, RCL1, ENTPD1, A0A5G2Q7N4, MTARC2, ABHD8, SUCLG1, FAHD2A, HAL, NTHL1, GART, BCAT1, ADSL, MBD4, PLD2, A0A287ACG3, IMPDH2, DNASE1, RIOK3, MTHFD2L, A0A5G2QQ32, LIAS,
MOCS1, MPG, A0A5G2QKQ6, MUTYH, IMPDH1, A0A8W4FAP3, TDP2, A0A8W4FB16, GCLC, HACL2, RIOK1, HMGCL, AZIN1, ALDH1L1, GEN1, TIGAR, ACSF2, LOC100625049, FHIT, EPHA10, PGS1, AUH, TGM3, MGMT, MTFMT,
MYO5A, I3LLP2, PLD5, A0A5G2R5Q3, CKM, EHHADH, A0A287A4W1, A0A8W4FG58, A0A287B798, RSAD2, EXO1, A0A5G2QJ65, PCYT1A, USP15, SMPD5, HTATIP2, SLC45A2, NOCT, FAH, DEGS1, A0A8W4FHS6, CLYBL, D2HGDH, A0A8W4FHZ5, FTCD,
LDHA, RAD54L2, PNPLA4, NOS2, A0A5G2QFP6, A0A287ANJ1, LOC110258046, A0A5G2RM13, ECH1, CDKAL1, SRM, EEPD1, LOC100625890, PGGT1B, A0A8W4F6J9, A0A5G2QUM5, ECHDC1, APTX, APEX1, SUCLA2, QRSL1, A0A5G2QNB1, PBLD, GLUL, A0A5G2QCQ1,
SUCLG2, A0A5G2QRS4, LYZL6, ANGEL1, EPHX4, MOXD2, A0A8W4FNM0, CRPPA, A0A8W4FP87, A0A5G2QQL0, A0A8W4FG25, ECHDC2, A0A8W4F6H0, FLAD1, HINT3, AMY2, APEX2, GPHN, HINT1, A0A8W4F6M0, NMNAT3, PLD4, NEIL1, A0A5G2Q8T6, GMPR,
PLD3, CDK5RAP1, PFKFB4, A0A5G2RBJ7, CNOT6L, PFKFB1, ERCC5, CALN1, NEIL2, LOC102165807, ACLY, ALDH1L2, A0A8W4FPC2, LGSN, PCYT1B, OGG1, CKMT2, DEGS2, A0A4X1VQL6, A0A8W4FIF9, MMUT, PCYT2, A0A5G2Q8Q7, A0A5G2QHU8, PGGHG,
PPCDC, I3LSA5, MEST, MTAP, DNASE1L1, MOCOS, A0A8W4FH15, A0A5G2QYL1, CPT1C, FEN1, MTHFD1, LOC100153854, A0A8W4FBK5, PTPN20, TP53RK, CPSF6, A0A8W4F8C8, PC, CKB, PLD6, MDH1, A0A5G2R9K1, A0A5G2QUX1, GLRX, MDH1B,
A0A5G2R788, A0A4X1SN16

Complexes and other annotated entities (2):
- lncRNA (ENSSSCG00070006468.1): enables, IEA
- sRNA (ENSSSCG00070026400.1): enables, IEA

Identifier: GO:0003824
Synonyms: enzyme activity
Parent terms: is a molecular_function
Child terms with annotated genes: cyclase activity (22); oxidoreductase activity (673); transferase activity (2213); hydrolase activity (2202); lyase activity (177); isomerase activity (373); ligase activity (195); demethylase activity (42); peptidoglycan muralytic activity (15); catalytic activity, acting on a protein (2177); catalytic activity, acting on a nucleic acid (763); deacylase activity (71); non-ribosomal peptide synthetase activity (1)
